Organism: Homo sapiens
Source: DisGeNET, all sources
Class: Disease or Syndrome

Score 0.3 or more (1):
NOG

Score 0.1 to 0.3 (3):
CDKN2A TP53 SPG11

Score below 0.1, mostly text-mined (257):
H3P10, VEGFA, ERBB2, PCNA, BCL2, CTNNB1, EGFR, TGFB1, CDKN1A, GSTM1, PTGS2, UPK2, KRT20, LIAT1, APAF1, CD44, CDK2, DAPK1, GSTP1, CXCL8, MRC1, MT-CO2, PTEN, ZFYVE26, SLC12A9,
MTCO2P12, BRAF, CA2, CDH13, ELK1, EZH2, GAPDH, GSTT1, HRAS, IGFBP3, MMP9, MSH2, NME1, PAX5, PLAU, SPG7, VIM, GSTO1, UPP2, UCA1, ABO, AGER, ALOX5, ANGPT1, ANGPT2,
ANXA1, AR, ASS1, BAX, CCND1, BDNF, BSG, VPS51, SLC25A20, CAPG, CAV1, CD80, CD86, CDK1, CDK4, CDKN1C, CDKN2B, CISH, CCR5, CRK, MAPK14, CSF2, CTAG1B, DAB2, BRINP1,
DCC, TIMM8A, CYB5R3, DNMT1, DNMT3A, DNMT3B, E2F1, E2F3, ELAVL3, EPHB2, EPHB4, ERBB4, ESR1, FGF2, FGFR3, FHIT, FLT1, FN1, XRCC6, GATA6, GLB1, GLI1, GLS, GNAS, GNB3,
PRLHR, GSTA1, MSH6, HCRTR2, HLA-A, HOXA13, HTC2, IFNG, IGF1, IGF2, IGFBP7, IL1B, IL2RA, IL4, IL6, ISG20, ITGB3, CD82, KIR3DL1, KRT8, STMN1, LASP1, LCN1, MAGEB4, MDM2,
MGMT, CD99, MKI67, MLH1, MMP2, MMP13, CD200, ABCC1, MTHFR, MTR, MUC1, NEDD9, NEU1, NF1, NTRK2, PEBP1, ABCB1, PLAUR, PMAIP1, POLD1, POU5F1, PPP1R1A, PRKCA, MAPK1, MAP2K7,
PRSS8, PRTN3, PTCH1, MOK, RAF1, RB1, RPE65, S100A4, S100A12, SAI1, CCL2, CXCL11, SNAP25, SPAST, SYK, NR2F1, TGFA, TGFBI, TGFBR1, TM7SF2, TSC1, TYK2, UPK1B, UPK3A, UVRAG,
XRCC1, XRCC5, MZF1, ZNF165, PAX8, REEP5, AIMP2, PSCA, MLRL, ARID1A, DOC2A, PPM1D, TP63, TNKS, NOL3, SPAG9, NEURL1, GRAP2, FEZ1, HERPUD1, DLGAP5, SLC12A6, FLOT1, SEMA4D, CIB2,
MRPL28, AHSA1, POSTN, PLK2, BLCAP, SUB1, CKAP4, KCNQ1OT1, LZTS1, ZHX2, NT5C2, TBC1D9, DICER1, KCNH4, CBX7, CABIN1, RNF19A, POLDIP2, HPGDS, NXT1, UHRF1, TMOD4, UBIAD1, ZBTB7A, DGCR8,
CEP55, IFT122, CCL28, RLFP1, PCDH10, CIP2A, SPG16, CTAGE1, MARCKSL1, LIN28A, WLS, CHD6, SFXN1, PRAP1, GSTO2, KCNH8, CD200R1, ODF4, CTAG1A, CAGE1, MIR130B, MIR21, MIR320A, POU5F1P3, POU5F1P4,
KRT8P3, CCR2, HOTAIR, TRAP, MIR3713, LOC110806263, H3P9

Disease: TARSAL-CARPAL COALITION SYNDROME
UMLS: C1861305
